gastric mucosa
Sus scrofa, TISSUES (Jensen lab), knowledge channel; confidence from 1 to 5

The mucous coat of the stomach.

Identifier: BTO:0001308
Parent terms: is a mucosa; part of abomasum; part of stomach
Aspect: BrendaTissueOBO

Genes annotated directly (1):
- PGB (pepsinogen B): confidence 4, UniProtKB-RC
